Negative Regulation of Intracellular Transport (GO:0032387)
Homo sapiens, Enrichr library GO Biological Process 2026

Set type: genes annotated to a Gene Ontology biological process
Resource: http://www.geneontology.org/

Genes (12):
MRLN ARHGAP8 MTMR4 SNX3 SNX12 ARHGAP1 PLN CRYAB SLN ARFIP1 INSIG1 CRYAA
